Organism: Sus scrofa
Source: Gene Ontology annotations
Aspect: molecular function
Evidence codes: IBA biological aspect of ancestor; IEA electronic annotation

Genes annotated directly (1):
- MPST: enables, IBA; IEA

GO term: 3-mercaptopyruvate sulfurtransferase activity
Catalysis of the reaction: 2-oxo-3-sulfanylpropanoate + [thioredoxin]-dithiol = [thioredoxin]-disulfide + hydrogen sulfide + pyruvate + H+. Note that 2-oxo-3-sulfanylpropanoate is also known as 3-mercaptopyruvate.
Identifier: GO:0016784
Synonyms: 3-mercaptopyruvate sulphurtransferase activity; mercaptopyruvate sulfurtransferase activity
Parent terms: is a sulfurtransferase activity
